Organism: Homo sapiens
Source: miEAA, miRTarBase mature

microRNAs (35):
hsa-let-7a-3p, hsa-let-7b-3p, hsa-let-7f-1-3p, hsa-miR-1237-3p, hsa-miR-1248, hsa-miR-1284, hsa-miR-136-5p, hsa-miR-21-5p, hsa-miR-218-5p, hsa-miR-22-3p, hsa-miR-300, hsa-miR-3160-3p, hsa-miR-338-5p, hsa-miR-3667-3p, hsa-miR-381-3p, hsa-miR-4297, hsa-miR-4487, hsa-miR-4633-5p, hsa-miR-4666a-3p, hsa-miR-4722-3p, hsa-miR-4769-3p, hsa-miR-500a-5p, hsa-miR-515-5p, hsa-miR-519e-5p, hsa-miR-532-5p,
hsa-miR-556-5p, hsa-miR-558, hsa-miR-5581-5p, hsa-miR-6083, hsa-miR-6727-3p, hsa-miR-6747-3p, hsa-miR-6817-5p, hsa-miR-6868-3p, hsa-miR-6882-3p, hsa-miR-98-3p

microRNA set: TTC33
